GO term: positive regulation of mitotic cell cycle spindle assembly checkpoint
Species: Danio rerio
Database: Gene Ontology annotations
Description: Any process that increases the rate, frequency, or extent of the mitotic cell cycle spindle assembly checkpoint, a cell cycle checkpoint that delays the metaphase/anaphase transition of a mitotic nuclear division until the spindle is correctly assembled and chromosomes are attached to the spindle.
Identifier: GO:0090267
Parent terms: is a positive regulation of cell cycle process; is a positive regulation of spindle checkpoint; is a regulation of mitotic cell cycle spindle assembly checkpoint
Regulates: positively regulates mitotic spindle assembly checkpoint signaling
Aspect: biological process
Evidence codes: ISS sequence or structural similarity

Genes annotated directly (1):
- ndc80 (NDC80 kinetochore complex component): involved in, ISS
